# positive regulation of Schwann cell differentiation (GO:0014040)

Organism: Rattus norvegicus
Source: miEAA, GO Annotations indirect mature

microRNAs (2):
rno-miR-21-5p, rno-miR-29a-3p
